Gene set: DYRK1A human kinase ARCHS4 coexpression
Species: Homo sapiens
Database: Enrichr library ARCHS4 Kinases Coexp
Set type: genes whose expression correlates most with the named gene across public RNA-seq samples
Resource: http://amp.pharm.mssm.edu/archs4

Genes (299):
CASD1, IQGAP1, EIF3E, EMB, CDKN1B, LRRK2, TRAK2, INPP4A, CHD3, EPG5, ARAP2, JMJD1C, PLCG2, HECTD4, TRIP12, GAB2, UHMK1, KLHL15, WIPF1, BACH1, RASGRP1, MBNL1, DMXL2, SUZ12, KDM7A,
RNF169, ATG2B, EHBP1L1, PPP4R2, CTD-2545M3.6, USP24, SCAF8, DENND5A, VPS13B, VCPIP1, PPTC7, FOXO4, LPCAT2, SPOPL, BIRC6, KMT2D, RASSF2, SFPQ, WDFY3, CTB-133G6.1, GPBP1L1, ZDHHC20, LYST, GRK2, BRD1,
ZNF85, AHNAK, SP3, SF1, EPB41, SPEN, KDM3B, MTPN, TUBGCP6, PCF11, FOXN3, INO80, WAPL, MYO18A, RANBP2, MCL1, CTD-2207O23.3, BLTP1, NAP1L1, ZNF106, RELT, ZNF407, TASOR2, PPM1A, AFF1,
ZC3H11A, ACAP2, PHF3, USP12, UBP1, PPP4R3A, ZBED6, LRBA, DENND11, AHR, MCTP2, DPP8, PURB, DOCK8, SNRK, PTAR1, PCNX1, ATXN7, KHNYN, CFLAR, ATXN1L, UBR4, PICALM, MYO9B, ETS1,
CD2AP, TMEM14EP, CDK13, HIPK1, DDX3X, CCDC88C, RALGAPB, PIK3CA, ASH1L, SMG1P1, AP000769.1, RAPGEF1, SMARCA2, ACBD3, TAOK1, RP11-488L18.4, CHD1, OGFRL1, TNKS2, KAT2B, MACF1, VPS13C, KDM1B, CHD8, DOCK11,
WNK1, KAT6A, RELCH, PBX2, HIVEP2, SP1, TAB2, PARP8, CHD2, EP300, AHCTF1, DIP2B, ATF7IP, UBR5, WASH5P, ELK4, NIPBL, CYTH1, SLC12A6, KDM2A, KDM6A, STRN, NR2C2, RBAK, METTL18,
SYNE1, KDM3A, MARCHF8, MLLT6, OGT, MED13, ERBIN, MAP3K1, PDE7A, CREBBP, TET3, SYNE3, HERC1, ESYT2, DDX6, USP7, NPM1P13, NFAT5, KIF13A, ITSN2, TRANK1, TPT1, RASSF3, DDX17, DICER1,
NCKAP1L, MED12, AGO4, RBM33, ZNF592, CYLD, PTPRJ, ZFP91, CDK12, TRA2B, TLR1, STK4, MTMR3, PIK3R1, UTRN, DIDO1, RLIM, WDR26, CEP350, ASXL2, AKAP13, TMED8, MIB1, USP34, FAM53B,
VPS13A, ZZEF1, PTPRC, NUP153, SPG11, FAM13B, MED13L, ITGA4, DOCK2, TOP2B, SORL1, SRRM2, PANK3, NSD1, SIK3, RUNX1, ARFGEF1, FCHSD2, MORC3, KMT2C, RESF1, PRKCB, HUWE1, SOS2, OSGIN2,
MYCBP2, ARHGEF2, NCOA2, PIK3AP1, FOSL2, HAPSTR1, USP15, FGL2, ATP11C, PPP3R1, SMCR8, RBL2, SMG1, SMCHD1, HTT, KDM5C, DMXL1, GPCPD1, CAB39, TEP1, FEM1B, NUMA1, HECTD1, PLXNC1, EIF4B,
KLF13, BAZ2A, SEMA4D, LNPEP, GNA13, TMEM123, LYN, DNAH1, OTUD4, TLR4, CNOT1, UBTF, SETD1B, BCL2, MAPK1, GSK3B, PIKFYVE, TCF20, GVINP1, NR1D2, CEP120, ICE1, MAP3K2, BCLAF1, MEF2D,
SNX18, LRRC37A15P, VPS13D, TRAPPC10, IRAK3, NIBAN1, MARF1, RAPGEF2, ATP8A1, NUFIP2, PRDM2, SMG1P2, SSH2, OSBPL8, TRRAP, SETX, ATM, EEIG2, IGF2R, NBN, ASXL1, ATP11B, IKZF1, AGFG1
